# L-tryptophan 2,3-dioxygenase activity

Organism: Homo sapiens
Source: Gene Ontology annotations
Aspect: molecular function
Evidence codes: EXP inferred from experiment; IBA biological aspect of ancestor; IDA direct assay; IEA electronic annotation; TAS traceable author statement

Catalysis of the reaction: L-tryptophan + O2 = N-formyl-L-kynurenine.

Genes annotated directly (3):
- IDO2 (indoleamine 2,3-dioxygenase 2): enables, IBA; IEA
- IDO1 (indoleamine 2,3-dioxygenase 1): enables, EXP PMID:18026683; IBA; IEA
- TDO2 (tryptophan 2,3-dioxygenase): enables, EXP PMID:25066423; IDA PMID:27762317; IDA PMID:28285122; TAS PMID:8666386; 2 more

Identifier: GO:0004833
Synonyms: indoleamine-pyrrole 2,3-dioxygenase activity; tryptophan 2,3-dioxygenase activity
Parent terms: is a oxidoreductase activity, acting on single donors with incorporation of molecular oxygen, incorporation of two atoms of oxygen
